Organism: Homo sapiens
Source: DSigDB
Evidence: text mining of abstracts

Genes named with it (187):
- GJA5: PMID 21357279, 23090768, 20427707, 19820254, 23407022, 23440962
- SYP: PMID 21031558, 23844140, 21256184, 21054941, 22542739, 24068816
- PLAU: PMID 21081155, 22506478, 21265716, 23876317, 23182225, 20727878
- KCNJ3: PMID 21637918, 20472984, 22305610, 23090691, 20110696, 24148898
- PPARG (peroxisome proliferator activated receptor gamma): PMID 24412748, 21890691, 23356989, 23888144, 24820655, 23106849
- NOX4: PMID 24961103, 23413427, 24401210, 24211329, 22982780, 24485356
- PDE4A: PMID 24503814, 21254300, 23766543, 22836619, 21689210, 21689210
- SLC18A1: PMID 24285322, 20708942, 22212533, 22212533, 23506877, 23506877
- AGTR1: PMID 21423372, 22691955, 24401210, 20659132, 23981717, 23571030
- OPTN (optineurin): PMID 20696528, 22966895, 20178777, 23219793, 20652634, 20379354
- NGF: PMID 24374328, 20554873, 23182412, 23404260, 22766481, 23969011
- ANG: PMID 21742997, 20656887, 23443725, 23934707, 19728860, 23628292
- KCNN3: PMID 20040579, 20427707, 23873353, 24177326, 24329947, 20671071
- SOD1: PMID 22521362, 24040091, 21112341, 24043596, 23033686, 20457208
- CBL: PMID 24412748, 21423372, 23888144, 23335007, 20951209, 20951209
- SCD: PMID 24518198, 21465281, 22952960, 20971164, 20692697, 23384446
- IL10: PMID 21189654, 21368716, 20639218, 20137376, 24463741, 21817097
- REG3A: PMID 19730792, 21932293, 24355708, 23086920, 19883631, 20153669
- ATP1B1: PMID 22209033, 22580924, 23532303, 21811922, 22265874, 24387009
- VTRNA1-1: PMID 20176082, 22509539, 22168801, 21042867, 20219639, 20887357
- ACKR5: PMID 22948826, 24350605, 23631499, 23631499, 23831969, 21826531
- TACR2: PMID 22700183, 19375820, 19375820, 22947540, 23891638, 21467787
- GRM2: PMID 20335477, 24511673, 22771975, 24099265, 21557953, 23965166
- ABCA1: PMID 23115222, 21665194, 23360257, 24661912, 21274871, 24231057
- EPHB2: PMID 21054941, 23318214, 23449490, 21235589, 25093405, 22376253
- TLR4: PMID 22815492, 24097563, 21513697, 21513697, 23413427, 21492167
- GGH: PMID 22673596, 19666081, 23308239, 22850878, 22414107, 24610330
- NRG1: PMID 23811072, 23811072, 23936190, 22455478, 22455478, 22455478
- VIP: PMID 20856168, 20001822, 23066921, 19787460, 24108336, 21463628
- SGSM3: PMID 21044215, 22389503, 23811029, 23652235, 22872232, 23441898
- BCL2: PMID 20617337, 22301160, 22573928, 23177260, 24556843, 22165673
- ACHE: PMID 20645790, 22392769, 22982775, 20883790, 19757206, 20041436
- ISYNA1: PMID 22031779, 24188929, 20035746, 23022329, 24257033, 22864653
- GCH1 (GTP cyclohydrolase 1): PMID 23817165, 20141424, 20721565, 23773170, 24043291, 20955797
- IKZF1: PMID 24478372, 23615472, 20040579, 20040579, 23893186, 20427707
- CHRNA7: PMID 20728875, 19909231, 20236734, 22276424, 23350639, 19949071
- WDTC1: PMID 21609761, 23399712, 19995356, 21718289, 24210398, 20456626
- CD55: PMID 20061441, 22325826, 20879993, 24037951, 21875654, 21117404
- CD4: PMID 20435934, 21576920, 21048535, 21270829, 21855166, 24366083
- CAV3: PMID 21372166, 21372166, 21372166, 22549359, 20233221, 20299334
- CXXC1: PMID 21630219, 22128821, 20819095, 23154660, 22796671, 21296066
- SLC6A3: PMID 23175816, 21170623, 22786955, 20844126, 21295026, 22118158
- HMOX1: PMID 21697243, 21697243, 24257033, 22888788, 20605906, 22956150
- CYBB: PMID 21233343, 21233343, 22267242, 24991871, 20935579, 20940302
- F9: PMID 20176215, 20399743, 24462660, 20876534, 20406187, 21999367
- ARCN1: PMID 21187156, 22406302, 23889054, 22440430, 23643733, 23872011
- CBS: PMID 21792928, 21792928, 20828387, 20828387, 22510106, 24948280
- SLC25A20: PMID 21762779, 21596000, 20926669, 22110723, 23785506, 21461620
- FN1: PMID 21453700, 23106849, 23421903, 20150622, 23761653, 22184324
- PRSS3: PMID 22713956, 23615472, 22168801, 22837343, 22323127, 21525756
- F2RL1: PMID 23627841, 23409098, 22168801, 22168801, 23297309, 20972877
- PALLD: PMID 23971002, 23671451, 20307142, 19399848, 21835262, 21762104
- RHO: PMID 20386723, 22749926, 24299612, 21741623, 22198262, 21515845
- IL6: PMID 21823430, 23979021, 24255950, 22866006, 20680426, 20680426
- MAOB: PMID 23889051, 23325108, 24257033, 20726838, 22267207, 22326442
- ARTN: PMID 21441135, 21441135, 19799651, 23124096, 22579457, 22128821
- LRP10: PMID 23535160, 23278587, 23252893, 23777098, 24117026, 21747136
- VDR: PMID 21147664, 20096724, 20169119, 22267242, 21706375, 21706375
- RNASEH2A: PMID 21168375, 24058677, 24403178, 23537732, 23537732, 22093924
- LNPEP: PMID 24050971, 20028450, 22261393, 22433837, 22433837, 24391591
- EFS: PMID 19448153, 23072505, 22760068, 20132198, 23848484, 21896322
- AWAT2: PMID 20435686, 20190404, 22723848, 22028445, 24607516, 24921930
- XDH: PMID 22099531, 21835317, 24068103, 24948253, 21846958, 24024163
- ADCY8 (adenylate cyclase 8): PMID 21166803, 20188656, 22771693, 24140436, 21676931, 21718784
- CFB: PMID 25023423, 22547181, 23983435, 23297309, 20496460, 24574383
- ARG2 (arginase 2): PMID 21281730, 23566117, 23375603, 21484767, 22854495, 23908657
- HSPB2: PMID 23789433, 22506180, 22506180, 20829522, 22648048, 22462420
- APP: PMID 19904286, 19699790, 24231553, 23796228, 21157473, 20142765
- MTR: PMID 20122907, 22785399, 24952479, 23247598, 23202919, 22853784
- INS: PMID 23240572, 21801080, 20829499, 23035611, 22923508, 24658304
- SLC18A3: PMID 20141423, 20202084, 20419436, 23785154, 23089649, 21423695
- CYCS: PMID 22359587, 20451590, 24775220, 21884524, 24880090, 22426756
- KNG1: PMID 21873443, 23770971, 22278624, 21753226, 22333457, 20653945
- LEP: PMID 23240572, 22379237, 21278136, 20410199, 25036223, 22102482
- GJA4: PMID 23090768, 19820254, 23407022, 23440962, 22848755, 19879274
- DDAH2: PMID 23892448, 23892448, 20219849, 20219849, 23955716, 20019334
- CA3: PMID 24277864, 23678113, 24673342, 21160001, 20458473, 21929870
- KRT10: PMID 21049012, 24349349, 21956172, 23792067, 22382357, 20186548
- CDCA7L: PMID 24914300, 23110146, 21044639, 20567176, 24948280, 20838865
- IRF6: PMID 23187452, 21368716, 20224425, 24565505, 24680755, 21169556
- SHCBP1: PMID 22207849, 23237839, 24708923, 21436053, 24169695, 23115222
- ROCK1: PMID 24065058, 23389830, 21052489, 22509539, 22829585, 20870731
- NGFR: PMID 23575862, 23747048, 22999927, 24013066, 19832689, 21145918
- CNR1: PMID 20176082, 24412673, 24218022, 24218022, 20876271, 21672545
- ZNF234: PMID 24412748, 20519144, 22198237, 22080157, 24158140, 24158140
- HTR4: PMID 24162025, 24162025, 20193761, 23380522, 23380522, 23380522
- TRAPPC9: PMID 22363742, 21450569, 22415684, 22588810, 23181281, 20953125
- ACE: PMID 22359679, 23089401, 21816138, 20847891, 23169880, 21981801
- SLC5A7: PMID 23141292, 22483273, 23958450, 20167259, 22016532, 21163949
- AGT: PMID 23863466, 23579631, 22573204, 21742997, 23680668, 24174571
- IL27: PMID 23202919, 21721115, 24529390, 24529390, 21270829, 23505509
- CCK: PMID 22491894, 20617337, 21144670, 23820383, 21875654, 20852067
- IDE (insulin degrading enzyme): PMID 21691095, 24121130, 23900020, 22272620, 21274871, 21296066
- STXBP1: PMID 23404260, 23731954, 20687109, 22683696, 22403877, 22403877
- TNF: PMID 22240379, 22361244, 20819637, 19906677, 24680755, 21239433
- AATF: PMID 23658161, 23770259, 23819309, 23819309, 21470640, 19941841
- INSR: PMID 20971769, 22815492, 24292719, 20096724, 24922969, 21063035
- USO1: PMID 24851117, 22815492, 24126123, 24875316, 24518494, 21516851
- DDR2: PMID 21461239, 24880216, 21165324, 24222824, 21986021, 21525864
- PAF1 (PAF1 component of Paf1/RNA polymerase II complex): PMID 21240877, 21951584, 24962648, 21921805, 23766543, 23302093
- CACNA1S: PMID 22969726, 23893186, 20857511, 24114345, 21300746, 24758923
- SLC52A2: PMID 23062550, 23718562, 21074294, 21709636, 24128660, 22872232
- ICAM1: PMID 21050255, 19910332, 23049757, 24561862, 24661252, 22928826
- BEST1: PMID 24704431, 20586275, 21033349, 23109110, 21109597, 21159010
- EDN1: PMID 23592623, 24907295, 20214918, 21602610, 21602610, 22923508
- PTGS1: PMID 20194308, 22621780, 22621780, 22212448, 23127498, 21423385
- TPM1: PMID 23228124, 23637810, 20829522, 24265310, 22032467, 23794034
- PLXNA3: PMID 22947492, 24004556, 24085295, 24157862, 21655753, 21311167
- GFAP: PMID 22101955, 23279281, 22656125, 23110146, 21924311, 22155404
- VIPR1: PMID 20599825, 23276635, 22542739, 20682295, 22683696, 20856231
- GPX1: PMID 22097378, 24454741, 23658579, 20451590, 22342520, 22301160
- SHBG: PMID 19820294, 22995801, 23295960, 19941066, 24351532, 24805951
- PNPLA3: PMID 21339629, 21144670, 21831323, 22102482, 22502813, 23805905
- IL4: PMID 22836623, 21725880, 20946894, 20962901, 20948165, 22401763
- HRH3: PMID 24422467, 22267207, 24131059, 24131059, 24836924, 19922755
- CASP3 (caspase 3): PMID 24697895, 24631402, 23224641, 23353645, 22301160, 24775220
- NONO (non-POU domain containing octamer binding): PMID 19948196, 19699722, 19699722, 22991780, 22213437, 22213437
- EDNRA: PMID 23902937, 20942830, 24517977, 21635260, 21801593, 21801593
- MMP2: PMID 22021555, 22021555, 19879865, 21474293, 21474293, 24921930
- CSF2RA: PMID 22197897, 23756399, 21508928, 22646737, 22683719, 20649600
- MEOX2: PMID 21232032, 19912999, 22683600, 22971844, 23413427, 24211329
- CYSLTR2: PMID 21515580, 21681579, 23514539, 23759942, 20083608, 22886733
- PITX1: PMID 21484221, 20159906, 24142631, 21813128, 21374070, 23336501
- MERTK: PMID 22828404, 20696528, 24928571, 22679517, 23429596, 20347696
- CYP2C8: PMID 21161333, 24212074, 23711683, 20533758, 22995157, 20495177
- HBB: PMID 22240364, 24426243, 24051181, 23658579, 19147243, 22784510
- GCG: PMID 19178987, 22576254, 20606076, 22075777, 22075777, 22075777
- VEGFA: PMID 23352230, 21767986, 21450569, 22995801, 23509076, 22284626
- CYREN: PMID 23748055, 22549209, 24269297, 22711258, 22071706, 20713917
- PRDX2: PMID 22143396, 20082292, 20689832, 24594908, 22639893, 22178951
- LDHA: PMID 20401347, 19730792, 22343370, 22580924, 23824529, 21193009
- ATP8A2: PMID 21240338, 20432319, 19939745, 21572434, 21208364, 21300753
- CYGB: PMID 20730783, 24929352, 21451419, 20224870, 23129335, 21555712
- ESR1: PMID 20472143, 24389818, 23096593, 24928571, 22005391, 21940647
- AURKB: PMID 20503263, 24043291, 21816138, 20847891, 23169880, 23528219
- ROS1: PMID 20075598, 21193009, 20395942, 23353645, 20052342, 20693391
- REXO1L1P: PMID 23255050, 23944057, 23163331, 22146133, 23320823, 23681104
- SLC7A1: PMID 22097378, 22169521, 24173775, 21629743, 22607230, 23532303
- TAOK1: PMID 21723926, 20692055, 22240132, 24769544, 20616756, 23936328
- CALCA: PMID 21111722, 22800960, 20503263, 21816138, 21822422, 20847891
- ALDH7A1: PMID 22056836, 23873842, 21494151, 23919554, 22836619, 22266217
- PPT1: PMID 19854231, 19958076, 20882546, 24650465, 20392462, 22800960
- ACOX2: PMID 25047806, 20018858, 22331361, 23499953, 22506478, 22910242
- HTR3A: PMID 24297903, 21525362, 23792067, 22722575, 21084390, 24905858
- TAS2R62P: PMID 22045486, 22088219, 24318838, 22272620, 23783773, 23783773
- PTK2B: PMID 22916090, 21467789, 25020430, 23760269, 20929135, 23696827
- PHETA1: PMID 23352950, 21283901, 21515432, 24179032, 24853320, 23589386
- NPY: PMID 21098390, 24108336, 21875654, 20715153, 24508663, 24936193
- STAT3: PMID 23979021, 23620780, 22580898, 22674721, 23266544, 23266544
- PDE1B: PMID 23766543, 21494151, 21494151, 24429494, 21801593, 21801593
- SH2D3C (SH2 domain containing 3C): PMID 23749724, 23027350, 21320579, 20203414, 23785154, 22640898
- PPP1R12A: PMID 23172397, 23499953, 20634291, 20634291, 22652200, 22890701
- DES: PMID 22813839, 23262250, 21832185, 20542808, 21278733, 24815761
- POMC: PMID 22851317, 22007876, 22245501, 24661309, 24661309, 20715483
- IL1B: PMID 23202919, 20137376, 19906677, 20353818, 20004742, 19968753
- ST3GAL4: PMID 23838966, 22676206, 22394031, 21144786, 21394483, 21474293
- SST: PMID 24658304, 21875654, 23971205, 22483686, 21154909, 22844714
- MTG1 (mitochondrial ribosome associated GTPase 1): PMID 22085876, 23090691, 20186548, 20573995, 22333515, 24210398
- PRRT2: PMID 23389830, 20857511, 22441978, 22171048, 23449490, 22403075
- PLAT: PMID 21990263, 21990263, 20653945, 21482966, 23184014, 23184014
- PVALB: PMID 24944872, 20221886, 23985568, 21875654, 21154909, 23557710
- MZB1: PMID 22610912, 21122466, 21122466, 24754925, 19958833, 21107678
- THM: PMID 24780423, 20842584, 24960131, 22167224, 21074862, 24444818
- IL13: PMID 22543031, 22543031, 22931723, 20621062, 20962901, 20948165
- SLC17A6: PMID 21934539, 20187846, 21415847, 24744885, 23742744, 23742744
- MPO: PMID 21693224, 21724624, 21724624, 20048194, 20023308, 20333570
- NEUROD1: PMID 20407636, 20649589, 20689832, 20002807, 20599770, 22732654
- COX8C: PMID 22621780, 22172524, 20831599, 22542659, 21423385, 19744562
- DECR1: PMID 21263125, 23353645, 24068103, 21233343, 24991871, 24948253
- ACP2: PMID 23521066, 21937442, 22358844, 22576254, 20716489, 22645939
- P2RY2: PMID 22834136, 21167839, 23176070, 23176070, 21749913, 24297847
- CHRND: PMID 22910136, 21787780, 24246999, 23238810, 24121633, 24121633
- EGFR: PMID 20929848, 25013941, 21199998, 24134601, 21220054, 23212463
- ADRA1A: PMID 19995851, 22506478, 19705087, 23518269, 20004742, 22563771
- KRIT1: PMID 20888042, 22643219, 23484190, 23973605, 23948474, 22890701
- CD52: PMID 21946331, 22860466, 19963058, 19995401, 21908589, 23088672
- POLD4: PMID 21223304, 24412748, 20003078, 24058677, 21235589, 24561862
- MMP9: PMID 19879865, 20709189, 21474293, 21474293, 20828387, 21635260
- RYR1: PMID 24009518, 24412779, 20617337, 22386321, 21034627, 23667860
- GAD2: PMID 20503057, 20141424, 23696819, 23985568, 23204068, 24068816
- EGF: PMID 22022845, 23269801, 25013941, 22645939, 23761089, 24990931
- ALB: PMID 22305781, 22481455, 22261280, 22594261, 21607053, 22580924
- MAPK3: PMID 21691095, 22389503, 20466821, 21880827, 22441978, 20233329
- BDNF-AS: PMID 20655333, 19822201, 22800960, 20613480, 22969726, 22240983
- IGFBP1: PMID 22070686, 22285436, 22102482, 21183322, 24401213, 24327926
- SNAP25: PMID 20178376, 22573204, 23435179, 19965805, 24713302, 23787358
- VCAM1: PMID 20392617, 21263125, 19910332, 22228310, 24815761, 22403877

Compound: Acetylcholine bromide
